microRNA set: Txndc12
Species: Mus musculus
Database: miEAA, miRTarBase mature

microRNAs (1):
- mmu-miR-223-3p
